# Mature cm, Blood

Organism: Homo sapiens
Source: singleCellBase
Tissue: Blood

Markers, PMID 30893597 (18):
ACTC1, ACTN2, ATXN1, GATA4, HOPX, MYH6, MYH7, MYL2, MYL3, MYL4, MYL7, NKX2-5, PLN, SIRPA, TNNC1, TNNT2, TPM1, TTN

Papers: In_ivo Generation of Post-infarct Human Cardiac Muscle by Laminin-Promoted Cardiovascular Progenitors
